# cataract 11 multiple types

Organism: Homo sapiens
Source: Alliance of Genome Resources disease annotations
Evidence codes: IAGP association of genotype and phenotype

A cataract that has material basis in heterozygous mutation in the PITX3 gene on chromosome 10q24.

Associated genes (1):
- PITX3 (paired like homeodomain 3): implicated, IAGP; IAGP PMID:16565358

Identifier: DOID:0110249
Synonyms: CPP4; CTPP4; CTRCT11; posterior polar cataract 11; posterior polar cataract 11 with microphthalmia and neurodevelopmental abnormalities; posterior polar cataract 4
Parent terms: is a autosomal dominant disease; is a autosomal recessive disease; is a cataract
